# chondrocyte proliferation (GO:0035988)

Organism: Danio rerio
Source: FishEnrichr library GO Biological Process GeneRIF
Set type: genes linked to the term through PubMed papers that mention both

Genes (16):
192346 barx1 frzb fzd7a gpc4 hcfc1a hcfc1b ihha loxl3b mmachc panx3 ptk2ab tgfb3 wls wnt5b wnt9a
